C16orf92 (Homo sapiens): relations recorded in curated interaction databases

C16orf92 interacts with APOE (BioGRID) [PMID 33961781]; B4GALT5 (BioGRID) [PMID 33961781]; BIRC2 (BioGRID) [PMID 33961781]; CXCL9 (IntAct/BioGRID) [PMID 32296183]; GOLM1 (BioGRID) [PMID 33961781]; LRP10 (IntAct/BioGRID) [PMID 32296183]; MYADM (IntAct/BioGRID) [PMID 32296183]; NDFIP1 (BioGRID) [PMID 33961781]; NSG1 (IntAct/BioGRID) [PMID 32296183]; PGA4 (IntAct/BioGRID) [PMID 32296183]; PLPP6 (IntAct/BioGRID) [PMID 32296183]; RETREG3 (IntAct/BioGRID) [PMID 32296183]; SEC22A (IntAct/BioGRID) [PMID 32296183]; STATH (IntAct/BioGRID) [PMID 32296183]; TMEM35A (IntAct/BioGRID) [PMID 32296183]; TRAF2 (BioGRID) [PMID 33961781]; XIAP (BioGRID) [PMID 33961781].